FLYWCH1 (FLYWCH-type zinc finger 1)
Homo sapiens, ChEA3 tissue library, heart

Content: genes co-expressed with the factor in samples of this tissue

Co-expressed genes (300):
FHIP2B, MTG2, MKNK1, PI4KB, EHBP1L1, BMERB1, C19orf12, ELMOD3, ZBTB7B, CAMK1, HLA-F, ATPAF2, SNX11, TESC, GIMAP1, SLC25A23, NANS, PLCD3, FRS3, CHMP1B, IFT22, TRIM73, OGFR, MLKL, RNASET2,
UNKL, ITGB2, RIMKLA, ACOX1, DDX23, MTND1P10, TMEM147, UBE2J2, CSF3R, NARF, ZNF555, GNE, MISO1, ZNF767P, PSMA6, FAM131A, CDAN1, SDSL, TXN2, MLLT6, ALKBH2, ANKRD42, DEMA1, COX11, STARD10,
FUT6, AC069368.3, FIBP, BRME1, ATAD3C, SPDYE3, PRAM1, MRTO4, NGLY1, COQ5, SIRPB1, IER5, PIK3CD, ACTR3C, AC004813.1, RP11-80H5.5, RUNDC3A, PSMG4, C10orf67, PSPN, RP11-10G12.2, RP11-570L14.1, ARL5C, TTL, HENMT1,
RP13-644M16.4, STK32A, RP11-339A11.1, PSG11, USP17L6P, ARHGAP42P5, ZNF679, PTH2R, ZNF157, RP11-561N12.6, ATP6V0CP1, CEACAM22P, RP11-546B8.3, WBP2NL, RP11-618I10.4, RP4-675G8.3, OR10J8P, WTAPP1, MSNP1, PHOX2B, CTB-23I7.3, SFTPB, NPM1P24, MAGEA11, PDZD9,
LILRA2, PEX26, OR51E2, NDST4, STMND1, CARF, RPE, ZNF626, ETNK2, CDC20B, HCAR1, GPR65, RP11-480I12.9, NKAP, GATAD1, ZSCAN2, LA16C-431H6.6, LSM7, ZNHIT3, MX1, RP11-849H4.2, LPAL2, SEMA6B, GPR63, RP11-551L14.4,
RAB32, POU2AF1, TNFAIP8, TMEM52B, SCLY, LRRC69, CERS5, MVD, MYO5C, MARVELD3, AHI1, ZNF468, SLC39A4, MICOS13, IFT56, KIFC3, ARHGAP22, ZNF200, RPS6KB2, FBXL20, SEH1L, ZNF8, NFE2L2, PALB2, NPHS2,
GCC2, XPNPEP3, DCAF11, RPAIN, ZNF264, POMT2, ADPGK, UBE2Q1, SLC4A1, KAT14, ARHGEF6, KIAA0930, TLNRD1, WDR73, CYB561A3, SLC1A6, ATOSB, CCDC12, H2BC26, AP4S1, SMIM7, SPRYD4, MOSPD2, IRAG1, EIF2B3,
AFG2A, VGLL4, TANGO2, CCDC66, MEGF9, HUS1, FHIP1A, NOL11, RP11-10O17.1, FKBP11, LRCH3, TMEM41B, PARP8, IRAK1BP1, ZCCHC8, TSLIG1, TVP23C, OSBPL10, SPN, ELOC, ME2, COTL1, NSMF, AVL9, GAREM1,
ZNFX1, SNCA, RSBN1L, GNAI3, DTX4, AK2, PPP1R26P4, ZNF808, SUPT6H, TROAP, VPS35L, UNC80, LGMN, ZNF813, CCNB3P1, EFR3A, LGALS8, ZNF471, RANBP9, TMEM59, HAGH, PPM1B, TEN1, PSEN1, WDR90,
COX17, ADGRD1, DPPA4, IPO11, MKRN1, TP53INP1, NFE2L1, NDUFV1, TOR1AIP1, RASGRP3, SDHD, HDDC3, LRSAM1, GPR107, MTAP, LRPAP1, STIP1, NTMT1, RBM5, NLK, ZBED5, PKN1, NR1H2, CRAT, MAN2C1,
PM20D2, GHDC, DNM2, SLC27A1, RNH1, NXN, SLC41A3, PCNX4, GNA11, SLC39A13, SCPEP1, PER1, PHC2, FOXO3, TBC1D17, PARP10, WDR45, TRPT1, WIPI1, FBXO31, TWF2, TMEM175, CUEDC1, DBNL, HDAC11,
MAFK, FBXW5, ABTB1, C11orf68, RAB1B, AIFM2, CAST, CTSD, POLR2A, PLEKHM2, P4HTM, FAM234A, MSRB1, PPP1R12C, SQOR, TMEM109, MFGE8, FCSK, INPP5K, TRAPPC12, TOM1, MRM3, BLVRB, PRMT2IP, KLC4
